# TNFRSF14-AS1

Organism: Homo sapiens
Source: Enrichr library lncHUB lncRNA Co-Expression
Set type: genes whose expression correlates most with the named gene across public RNA-seq samples
Resource: https://amp.pharm.mssm.edu/lnchub/

Genes (100):
PPP1R37, GLB1L, ACADS, RAB17, HEXA, ABHD14B, CLN6, PRXL2B, GLMP, VAT1, BBC3, PNMA6A, TMEM51, SULT1C2, ACCSL, MVP, CAPN3, WDR81, AMDHD2, SLC67A1, TMEM140, POLM, PTPRJ, NHEJ1, LRMDA,
HS1BP3, CLCN7, NAGLU, TBC1D16, LRRN4CL, RILP, HPS4, STX3, HAGHL, HACL2, MITF, FAM53B, MRPL44, CEMP1, HSD17B14, STX7, CNPPD1, SOX10, HPS1, PAX3, C10orf90, VEGFB, TRPM1, TNFRSF14, TANGO2,
DENND1C, ST3GAL4, BRI3, TSPAN10, KCNAB2, BAIAP2L2, GPR143, GYPC, IRF4, TRIM63, BACE2, CABLES1, NAGPA, STAT6, ALX1, GSTK1, CPEB2, TMEM143, MFSD12, MLANA, VPS18, UAP1L1, CTSA, PARVB, ESRRA,
ABCD1, FCSK, SPATA20, TEKTIP1, FAM167B, GAPDHS, SLC24A5, BIRC7, MAP3K11, SETDB2, PMEL, RENBP, TSPAN4, ABCB5, CA14, PLOD3, RANBP10, MMEL1, TPP1, SLC4A2, PACSIN2, RNPEPL1, CC2D1B, GHDC, SNX8
